Gene list: regulation of inflammatory response
Species: Homo sapiens
Database: Harmonizome dataset GO Biological Process Annotations 2025
Description: Any process that modulates the frequency, rate or extent of the inflammatory response, the immediate defensive reaction (by vertebrate tissue) to infection or injury caused by chemical or physical agents. (Gene Ontology, GO_0050727)
Link: http://amigo.geneontology.org/amigo/term/GO:0050727
Set type: biological process
Association: gene-biological process associations from curated gene annotations
Measurement: association by literature curation

Genes (250):
ALOX5, TNFAIP3, AOAH, TEK, HCK, AREL1, S100A12, MAPK13, TLR7, GPR4, ACE2, CASP1, GHRL, TMSB4X, CASP12, SERPINE1, DAGLA, NLRP13, METRNL, IL23A, NLRP12, GPSM3, VAMP3, NLRP1, LACC1,
LGALS1, CCL3, NLRP11, LETMD1, SHARPIN, MMP9, CX3CL1, CASP4, IL12B, ISL1, LRRC19, FFAR4, FFAR2, IL1R1, APOA1, IL1B, ELANE, ETS1, PPP1R13L, BRD4, ABCC1, AGXT, NLRP10, TLR4, S100A9,
NR1H3, CELF1, IL22, IL17RA, TNFSF4, ZBP1, JAK2, TRIM45, TLR2, CCR2, SETD4, FEM1C, NMI, IFNG, FNDC4, KLF4, BCL6B, IL15, PROC, GATA3, DNASE1, AIM2, ARMH4, NAPEPLD, IL20,
MAP3K8, XCL1, NR1H2, SNCA, TNFRSF1A, TLR3, IFI16, UFL1, SLC39A8, NLRP3, SPHK1, MFHAS1, DHX9, FXR1, CEBPA, NLRP2, MMP26, BIRC2, CDH5, OTULIN, PPARD, NFKBIA, TRADD, LPCAT3, IL4,
PTGIS, GHSR, DNASE1L3, RB1, TNNC1, IL16, SBNO2, APP, SEMA7A, IL18, PLA2G7, SNX6, IL10RA, MVK, IL10, IL21, PTPN2, NOD2, GGT1, APOE, ADIPOQ, CCM2, SELE, CCL5, EXTL3,
UACA, NFKBIZ, NR1D1, GRN, CCL1, PARK7, GSDMD, CXCL17, RIPK1, STAT3, NAIP, CD200, MGST2, PLA2G2A, AGTR1, ENPP3, PYCARD, IL13, PDE2A, LGALS3, GBA1, VPS35, CYLD, TGFB1, LRFN5,
NR1H4, PPARG, MAPK7, SIRPA, GPER1, NLRP14, IRGM, IL33, CCN3, TNIP1, CD47, ALOX15, BIRC3, ADAMTS12, PTGER4, NR5A2, PSMA6, IFI35, MDK, DEFB114, MYD88, SETD6, CD200R1, XIAP, TYRO3,
TSLP, MGLL, SHPK, AGER, NLRP6, PRKCD, TNFRSF1B, MEFV, TLR9, PYDC2, BCL6, NLRP7, FBXL2, TRIM65, IL2, NLRP9, MIA3, ACOD1, LILRA5, TNF, NR1D2, SMPDL3B, CAMK2N1, USP18, CASP5,
S100A8, GPRC5B, PIK3AP1, AHR, SELENOS, FPR2, IL36R, RORA, AKNA, NLRP5, ANXA1, PDCD4, CCN4, NINJ1, MMP3, C1QTNF3, PTGS2, NLRC3, ELF4, FAM76B, CLEC12A, MACIR, LPL, RELA, SAA2,
VAMP2, NFKB1, IL6, NKG7, NLRP8, DAGLB, DDTL, CMA1, FOXP1, NLRC4, PPARA, PTGES, SPATA2, IL22RA1, PGAP1, IL37, GPR31, NLRP4, GPS2, TNFAIP6, AHSG, TIPE2, ZP3, HYAL2, WNT5A
